# neurotransmitter receptor transport, endosome to postsynaptic membrane

Organism: Canis lupus familiaris
Source: Gene Ontology annotations
Aspect: biological process
Evidence codes: IBA biological aspect of ancestor; IEA electronic annotation

The directed movement of neurotransmitter receptor from the postsynaptic endosome to the postsynaptic membrane in transport vesicles.

Genes annotated directly (3):
- GRIP1 (glutamate receptor interacting protein 1): involved in, IBA; IEA
- LRRC7 (leucine rich repeat containing 7): involved in, IBA; IEA
- RAB11A (RAB11A, member RAS oncogene family): involved in, IBA

Genes annotated directly: involved in, IEA (7):
ARHGAP44, ERBIN, GRIP2, GRIPAP1, LRRC1, SCRIB, TAX1BP3

Identifier: GO:0098887
Parent terms: is a neurotransmitter receptor transport to postsynaptic membrane; is a neurotransmitter receptor transport, endosome to plasma membrane
